# Klf11 (Kruppel-like transcription factor 11)

Organism: Mus musculus
Source: DoRothEA, low-confidence levels D and E
Confidence scale: A (highest, curated) to E (lowest, predicted from motifs or co-expression)

Confidence E, positive mode of regulation (227):
Crim1, Lrch1, Mmadhc, Morf4l1, Sav1, Arfrp1, Map7d3, Zdhhc16, Cat, Chmp1b, Foxn3, Epas1, Smad1, Tacc1, Ing3, Nudt16l1, Phpt1, Cnpy2, Ins1, Smad7, Trappc14, Isca1, Nubp2, Bod1l, Tmod1,
G3bp2, Snrk, Gnai1, Zranb1, Tmem47, Klf3, Col1a2, Arhgap24, Slc38a12, Reck, Ep300, Kbtbd2, Csde1, Spart, Slc16a12, Mlycd, Akr1a1, Apeh, Cav1, Rev3l, Daam2, Rock1, Dixdc1, Vps9d1, Fhl1,
Ano6, Sde2, Miga2, Coq10b, Sgsm3, Klf4, Ets2, Arl2bp, Wdfy3, Thbd, Herpud2, Ginm1, Dennd4c, Maob, Ppp6r2, Gpr146, Gmppb, Serinc3, Gmppa, Dus2, Stag1, Pdk4, Ulk2, Phkg2, Nr1d2,
Rnf139, Sash1, Mapk1ip1l, Ins2, Cnbp, Slc33a2, Ppm1l, Arhgap31, Sbf2, Uba2, Jak1, Tmem208, Ccdc50, Lats2, Rnf38, Uqcc2, Tmtc1, Rai2, Angptl4, Chd1, Otud1, Ampd2, Fyttd1, Polr2h, Atox1,
Dazap2, Serinc1, Nckap1, Gys1, AK157302, Pnpo, Sfxn2, Fem1c, Pcgf6, Rnf13, Pcyox1, Avpr1a, Hipk3, Fbxl5, Tcf4, Map2k2, Cfl2, Ankrd40, Eif4ebp2, Marf1, Qpctl, Dpm2, Ndufa11, Med13l, Col27a1,
Pde3a, Hbp1, Zmynd11, Tead1, Clba1, Mvd, Phldb2, D1Pas1, Nectin3, Prxl2c, Garre1, Cep68, Slc72a1, Pkd2, Btg2, Gss, Fnip2, Il6st, Dcbld2, Pcgf5, Gcat, Nat9, Rapgef2, Ets1, Itpa,
Bmpr1a, Zbtb21, Txnip, Naf1, Sparcl1, Eif3l, Mapk1ip1, Ddx59, Apbb2, Fam20b, Tmem214, Vamp3, Nup153, Ptprg, Bmpr2, Arhgap29, Csrnp1, Nudt22, Cpne8, 1110059G10Rik, Tor1aip1, Pdx1, Egfr, Eif1, Moap1,
Ctso, Ccny, Mmgt1, Fkbp11, Fkbp2, Tapbp, Tgfbr3, Akt3, Fbxl3, Ddx3x, Rybp, Ptpa, Phf20, Mbnl2, Acer2, Ccdc59, Rb1cc1, Sirt1, Arrdc4, Jmy, Hgh1, Jmjd4, Foxj2, Churc1, Scaf8,
Uvrag, Coasy, Myc, Rbp7, Cavin2, Pkm, Klf10, Pard3b, Dlc1, Cd302, Zbtb2, Rrn3, Fto, Sin3a, Tgfbr2, Mamdc2, Ice1, Mcmbp, Cdv3, Rassf8, Atxn1l, Adrb2, Ppm1a, Dnajb9, Ptprm,
Cpt1a, Leprot
